Set: 15145216-Figure1
Species: Homo sapiens
Database: Harmonizome dataset GeneSigDB Published Gene Signatures
Study: PMID:15145216
Link: http://genesigdb.org/genesigdb/signaturedetail.jsp?signatureId=15145216-Figure1
Set type: PubMedID
Association: gene-PubMedID associations by PubMedID of publication reporting gene signature
Measurement: association by data aggregation

Genes (52):
- STMN1 (stathmin 1)
- NUTF2 (nuclear transport factor 2)
- CXCL10 (C-X-C motif chemokine ligand 10)
- MMUT (methylmalonyl-CoA mutase)
- STAT1 (signal transducer and activator of transcription 1)
- ATF3 (activating transcription factor 3)
- NNAT (neuronatin)
- TMSB4X (thymosin beta 4 X-linked)
- RPN1 (ribophorin I)
- PIM1 (Pim-1 proto-oncogene, serine/threonine kinase)
- ME1 (malic enzyme 1)
- ISG15 (ISG15 ubiquitin like modifier)
- IFI35 (interferon induced protein 35)
- NPY1R (neuropeptide Y receptor Y1)
- JUND (JunD proto-oncogene, AP-1 transcription factor subunit)
- SF1 (splicing factor 1)
- HLA-DPB1 (major histocompatibility complex, class II, DP beta 1)
- BPGM (bisphosphoglycerate mutase)
- NONO (non-POU domain containing octamer binding)
- PLSCR1 (phospholipid scramblase 1)
- OAS1 (2'-5'-oligoadenylate synthetase 1)
- CA5A (carbonic anhydrase 5A)
- TGFB3 (transforming growth factor beta 3)
- ALDOC (aldolase, fructose-bisphosphate C)
- TM4SF5 (transmembrane 4 L six family member 5)
- AP3M2 (adaptor related protein complex 3 subunit mu 2)
- PRLR (prolactin receptor)
- SCGB1A1 (secretoglobin family 1A member 1)
- RAB40B (RAB40B, member RAS oncogene family)
- PCNA (proliferating cell nuclear antigen)
- F2 (coagulation factor II, thrombin)
- IFITM1 (interferon induced transmembrane protein 1)
- JUN (Jun proto-oncogene, AP-1 transcription factor subunit)
- CLPS (colipase)
- GBP1 (guanylate binding protein 1)
- IFI16 (interferon gamma inducible protein 16)
- MAOA (monoamine oxidase A)
- RPL35A (ribosomal protein L35a)
- TNFSF10 (TNF superfamily member 10)
- HAAO (3-hydroxyanthranilate 3,4-dioxygenase)
- TRIM22 (tripartite motif containing 22)
- EPHB2 (EPH receptor B2)
- IFIT1 (interferon induced protein with tetratricopeptide repeats 1)
- COL11A2 (collagen type XI alpha 2 chain)
- HLA-DQA1 (major histocompatibility complex, class II, DQ alpha 1)
- REL (REL proto-oncogene, NF-kB subunit)
- LY6E (lymphocyte antigen 6 family member E)
- MGAT4A (alpha-1,3-mannosyl-glycoprotein 4-beta-N-acetylglucosaminyltransferase A)
- CISH (cytokine inducible SH2 containing protein)
- ABL1 (ABL proto-oncogene 1, non-receptor tyrosine kinase)
- PAEP (progestagen associated endometrial protein)
- PTPN3 (protein tyrosine phosphatase non-receptor type 3)
